Organism: Homo sapiens
Source: Harmonizome dataset NURSA Protein Complexes
Set type: protein complex
Association: protein-protein complex associations by identification of protein in complex recovered using IP-MS
Measurement: protein complex by immuno-precipitation followed by mass spectrometry

Genes (47):
ACACA ACTG1 ACTG2 CCT3 CCT8 CEP170 DCAF7 DCD DYNC1H1 DYRK1B EEF1A1 EEF1A2 EEF1G EFCAB7 FAM86B2 HNRNPU HSP90AA1 HSP90AB1 HSPA1B HSPA1L HSPA2 HSPA5 HSPA6 HSPA8 HSPB1
IGBP1 IPO5 IQCE KARS1 KNSTRN MAP7 NOS1AP NVL PRKAR2B PRMT5 PSMC3 RAB38 SPAG5 TRIM21 TUBA1C TUBA3E TUBB TUBB2A TUBB4B TUBB6 UBQLN4 VIM

Set: BL8546 (DYRK1B)
